neuroblast delamination (GO:0060234)
Mus musculus, miEAA, GO Annotations indirect mature

microRNAs (9):
- mmu-miR-1956
- mmu-miR-199a-5p
- mmu-miR-344d-3p
- mmu-miR-344e-3p
- mmu-miR-409-3p
- mmu-miR-410-3p
- mmu-miR-5124a
- mmu-miR-743a-3p
- mmu-miR-743b-3p
